Organism: Macaca mulatta
Source: Gene Ontology annotations
Aspect: biological process
Evidence codes: IBA biological aspect of ancestor; IEA electronic annotation

Genes annotated directly (4):
- PDCD10 (programmed cell death 10): involved in, IEA; IBA
- VCPIP1 (valosin containing protein interacting protein 1): involved in, IBA
- YWHAZ (tyrosine 3-monooxygenase/tryptophan 5-monooxygenase activation protein zeta): involved in, IEA
- STK25 (serine/threonine kinase 25): involved in, IEA

GO term: Golgi reassembly
The reformation of the Golgi following its breakdown and partitioning contributing to Golgi inheritance.
Identifier: GO:0090168
Synonyms: Golgi apparatus reassembly
Parent terms: is a Golgi organization; is a cellular component assembly; part of Golgi inheritance
